Organism: Homo sapiens
Source: miEAA, Published Diseases mature

microRNAs (159):
hsa-let-7b-5p, hsa-let-7d-3p, hsa-miR-106b-5p, hsa-miR-1183, hsa-miR-1207-3p, hsa-miR-1228-3p, hsa-miR-124-5p, hsa-miR-1249-3p, hsa-miR-1250-5p, hsa-miR-1252-5p, hsa-miR-1257, hsa-miR-125a-5p, hsa-miR-126-5p, hsa-miR-1262, hsa-miR-1265, hsa-miR-1268a, hsa-miR-128-3p, hsa-miR-1285-3p, hsa-miR-129-5p, hsa-miR-1293, hsa-miR-1295a, hsa-miR-1301-3p, hsa-miR-1303, hsa-miR-1306-3p, hsa-miR-130a-5p,
hsa-miR-130b-3p, hsa-miR-130b-5p, hsa-miR-132-5p, hsa-miR-133a-3p, hsa-miR-135a-3p, hsa-miR-135a-5p, hsa-miR-135b-5p, hsa-miR-138-5p, hsa-miR-145-3p, hsa-miR-146a-5p, hsa-miR-146b-3p, hsa-miR-148a-3p, hsa-miR-151a-3p, hsa-miR-151a-5p, hsa-miR-1538, hsa-miR-155-5p, hsa-miR-16-5p, hsa-miR-181a-5p, hsa-miR-181b-5p, hsa-miR-181c-5p, hsa-miR-182-5p, hsa-miR-1827, hsa-miR-183-5p, hsa-miR-187-3p, hsa-miR-1909-5p,
hsa-miR-192-3p, hsa-miR-193b-3p, hsa-miR-194-3p, hsa-miR-194-5p, hsa-miR-196a-5p, hsa-miR-196b-5p, hsa-miR-197-3p, hsa-miR-19b-1-5p, hsa-miR-203a-3p, hsa-miR-204-5p, hsa-miR-206, hsa-miR-210-3p, hsa-miR-222-3p, hsa-miR-23b-3p, hsa-miR-26b-5p, hsa-miR-27b-5p, hsa-miR-28-3p, hsa-miR-296-3p, hsa-miR-297, hsa-miR-29a-3p, hsa-miR-29b-1-5p, hsa-miR-29b-3p, hsa-miR-301a-3p, hsa-miR-302d-3p, hsa-miR-30b-3p,
hsa-miR-32-3p, hsa-miR-320a-3p, hsa-miR-320b, hsa-miR-320c, hsa-miR-320d, hsa-miR-323a-3p, hsa-miR-324-3p, hsa-miR-324-5p, hsa-miR-331-5p, hsa-miR-340-5p, hsa-miR-342-3p, hsa-miR-342-5p, hsa-miR-345-5p, hsa-miR-34a-5p, hsa-miR-361-5p, hsa-miR-362-5p, hsa-miR-363-5p, hsa-miR-365a-3p, hsa-miR-367-3p, hsa-miR-371a-5p, hsa-miR-374a-5p, hsa-miR-374b-3p, hsa-miR-380-5p, hsa-miR-422a, hsa-miR-423-5p,
hsa-miR-432-5p, hsa-miR-449b-5p, hsa-miR-450a-5p, hsa-miR-486-5p, hsa-miR-487b-3p, hsa-miR-492, hsa-miR-497-3p, hsa-miR-498-5p, hsa-miR-502-3p, hsa-miR-505-5p, hsa-miR-508-3p, hsa-miR-509-3p, hsa-miR-510-5p, hsa-miR-513a-3p, hsa-miR-516b-3p, hsa-miR-517a-3p, hsa-miR-522-5p, hsa-miR-532-5p, hsa-miR-539-5p, hsa-miR-541-3p, hsa-miR-548b-5p, hsa-miR-548d-3p, hsa-miR-548f-3p, hsa-miR-551a, hsa-miR-556-5p,
hsa-miR-561-3p, hsa-miR-563, hsa-miR-567, hsa-miR-574-5p, hsa-miR-576-5p, hsa-miR-584-5p, hsa-miR-589-5p, hsa-miR-590-5p, hsa-miR-595, hsa-miR-608, hsa-miR-610, hsa-miR-615-5p, hsa-miR-619-3p, hsa-miR-628-3p, hsa-miR-629-5p, hsa-miR-630, hsa-miR-636, hsa-miR-645, hsa-miR-668-3p, hsa-miR-7-1-3p, hsa-miR-744-3p, hsa-miR-744-5p, hsa-miR-760, hsa-miR-769-5p, hsa-miR-885-5p,
hsa-miR-892a, hsa-miR-9-5p, hsa-miR-920, hsa-miR-92a-3p, hsa-miR-92b-3p, hsa-miR-943, hsa-miR-98-5p, hsa-miR-99b-3p, hsa-miR-99b-5p

microRNA set: pancreatic cancer ducatal deregulated
